Cell type: Monocyte, Skin, Myeloma
Species: Mus musculus
Database: CellMarker 2.0
Cell Ontology: CL:0000576
Papers: Combined BRAF, MEK, and CDK4/6 Inhibition Depletes Intratumoral Immune-Potentiating Myeloid Populations in Melanoma. Cancer immunology research 2020 (PMID 33303574)
Tissue: Skin
Condition: Myeloma

Marker genes (2):
- Itgam (integrin alpha M): experiment (PMID 33303574)
- Ly6c1 (lymphocyte antigen 6 family member C1): experiment (PMID 33303574)
